BATF (part 2 of 2)
Homo sapiens, Harmonizome dataset ENCODE Transcription Factor Targets

basic leucine zipper transcription factor, ATF-like. The protein encoded by this gene is a nuclear basic leucine zipper protein that belongs to the AP-1/ATF superfamily of transcription factors. The leucine zipper of this protein mediates dimerization with members of the Jun family of proteins. This protein is thought to be a negative regulator of AP-1/ATF transcriptional events. [provided by RefSeq, Jul 2008] (NCBI Entrez Gene Database, 10538)

Link: http://www.ncbi.nlm.nih.gov/gene/10538
Set type: transcription factor
Association: target gene-transcription factor associations by binding of transcription factor near transcription start site of gene
Measurement: transcription factor DNA-binding by ChIP-seq

Genes, continued:
KIF4B, CES1P1, POU2F1, TIMM22, PPFIBP1, TMSB4X, MIR3680-1, ADD3, PSG10P, EIF4E2, ANK2, FER, MED13, SNORA26, ADAMDEC1, KAZN, MIR4531, EPB41L2, NIBAN2, RFC1, ANTXRL, DNAJB4, SGCE, PNP, OR4F29,
POLI, CYTIP, SURF6, RPL18, HFE, MIR567, TOR1AIP2, POR, CCDC144CP, MLH1, RRN3P3, PM20D2, LOC100289230, OAZ1, MRPL16, STEAP1B, FAM111B, SNORA61, GGA1, ADGRB3, SEC14L1, FCGR2B, MIR339, LAS1L, RGS2,
SIK1, ZNF668, CLPSL1, H3C11, SLC47A1, H2AC8, HSFY1P1, TAS1R1, MCOLN2, NPIPB3, C2orf78, CLTC, LOC374443, IQCH, DDX19A, SNORD1C, ACD, GGTLC2, MIR7-3, RMND5A, NCF4, STAT4, SCAND3, RASGRP4, CAPNS1,
MALAT1, ZRANB2, GRSF1, NIPAL2, SDHAP2, CNDP2, CENPN, OR6X1, SLC10A7, METTL26, ADSL, ZNF706, CCDC74B, APTX, TRUB1, OR2T2, ENY2, LINC00494, TTC14, SNORD72, RPL10A, SLC30A5, PTMA, INO80C, SMG1,
UBOX5, NFKBIE, ANAPC13, POLE3, TLR6, LRRC3C, SIPA1, MTRNR2L10, CD37, SMIM26, DDX11, FAHD2B, EIF2B1, MIR1538, USP38, SLC2A5, RHOB, AZIN1, DRC8, ALKBH2, ZBED6, NEAT1, DDX3X, PHYHIPL, SRGN,
MZF1, SHTN1, FKBP14, RPL10, TAX1BP1, SH3BP5L, PHTF1, SLC25A22, YIPF1, BRCA2, ATG3, MTHFD1L, HEMK1, ZNF614, TMT1B, YY1AP1, CLCN3, TIRAP, LOC100506990, CABYR, TRIM52, FBXO3, HNRNPAB, LILRA2, DCAF10,
TAF10, MIR4674, KLF13, H2AC18, AEN, ANKLE2, KIAA0513, RGS1, CLCN6, PPIA, ENPP2, MIR4482, MIR920, DUSP2, KPNA1, GAK, BTBD7, GM2A, PRPF19, ALG13, CRACR2B, HOXC10, CAB39, SAMD10, DUSP23,
ZNHIT2, GNG11, CELSR3, MRPL53, SNHG1, CEMP1, DENND2D, C19orf53, MIR196A1, SNAR-A4, EXOSC8, LSR, PPP1R15A, LOC100130992, PKNOX1, COPS7B, CCL22, RPS27L, MIR4471, ICE1, MIR3928, BMP2K, ZNF222, CPAP, OR2T35,
TRIM5, CCNB1IP1, ZNF623, MICOS10-NBL1, FBXL9P, FBXO38, UCHL5, CMC1, ABCA15P, SLC25A39, SEPT5-GP1BB, RHEBL1, C1orf185, PPP3CC, GOLM2, SAV1, CRLF2, NF1, CRYBB2P1, TARS2, S100A7, MIR4714, DDX5, ARAP2, CCND2,
VTA1, RPL17-C18orf32, MIR1973, MFSD11, LINS1, SSH2, TTC12, DSCR9, RAD23A, MED20, TRAF3IP2-AS1, GNRH1, CMSS1, TMEM198B, LOC283710, HLA-DRB5, ORC2, CPO, ACBD6, LAMTOR5, CYREN, RPGR, DNAJC2, ZNF252P, ITGB1,
RNU6ATAC, MUC17, GSTCD, NOMO3, CLTB, MIR365A, LARS2, FAM27C, PIGO, ZNF788P, GGT3P, TRPV2, NIPBL, LOC91450, PRKDC, MRPL40, COIL, LRSAM1, FAM133B, KLKP1, FRS3, SLAMF1, HELQ, SNHG15, TLNRD1,
PUM3, FAM227B, SEPTIN5, MST1, ANGPTL2, ALG1L1P, IQGAP2, SAA2-SAA4, PTBP3, ZNF354A, CWC27, FAM27B, STIM1, NCF2, SRBD1, NDUFA13, GLOD4, CHMP3, IL15, ZUP1, OR2T27, MIS18BP1, RAB4B, ZNF235, TNFRSF13C,
RHOH, HHEX, ZFAS1, DDR2, SLFN12, GTF3A, SNORA7A, SNAR-A11, FAN1, N4BP3, MRPL55, KICS2, PEX1, RAB4B-EGLN2, TRIM41, B3GALNT2, ZNF8, EIF4E, RNF34, SUMF2, RFPL1S, FGF7P6, ABI2, JUNB, ZNF219,
ARL8A, OTUD4, LOC100130950, DNM1, IFNAR2, AHCYL1, PICALM, TANK, MS4A7, FMC1, MTX3, ZKSCAN1, MAN2B1, COX5A, ZNF597, USP12, ZBTB45, ENOPH1, SMG5, NHLRC3, G0S2, MIR4687, ZNHIT3, SAMSN1, NKAP,
PRPF6, IL12A, RASSF3, SLFN12L, TIMP1, CD79A, LOC100134868, SDC4, CORO1C, SNX8, FAM47E, LINC00114, MIR663A, ADAT2, FAM151A, MKRN2, B3GLCT, LINC00309, RABL2B, NARS1, RTN4IP1, ATP5MC3, DANCR, TIAM2, NOTCH2NLA,
MFSD2A, ASAH2B, ORMDL1, MIR3202-1, SOS2, CELF6, CLINT1, SNHG29, ALG5, SEMA6A, MIR4285, ARHGEF12, HNRNPUL1, SAR1B, TDRD7, SEC13, ZBED5, MYH7B, DEF6, EIF4ENIF1, TOR1AIP1, CCDC66, MIR146A, FGF2, METTL21A,
ARB2BP, SOCS7, GARIN3, ABT1, SUGT1, RAB11B, RALGAPA1, DCP1A, KLHL21, RNASE6, MIR1245A, DPH3, SNORA13, GAPDH, DMAP1, PKIB, MIR3912, VCPIP1, COPB1, SNORD52, HMBOX1, MRPL58, MOB3B, TCOF1, RLF,
ABCA2, CEP350, RPL6, TUBGCP3, TMEM128, THOC1, ADCY3, ITGA1, LOC100132891, GOLGA6L10, PRMT5, LRRTM3, DUX4L8, SNAR-C1, NAP1L4, PAN3, ZNF438, CD300A, HSP90AB1, MIR3926-2, MOB4, MIR4733, MIR1207, ZNF823, RPIA,
PRKD3, DAGLB, HMGB1, MIR155, MAX, LOC389705, LCMT2, SPTY2D1, RPL26, NUP62, EEF2K, TAF6L, RAB18, MTO1, C4orf46, WARS1, NOC3L, KDM1A, DNPEP, CCNI, PLEKHO1, ZBTB44, ZC3H12C, CCDC18, GREM2,
OGA, NLRP1, TMEM131L, BET1, PPT1, LOC339593, GBF1, MRPL39, KLF6, IVL, IKZF2, TM9SF1, UPF2, ZNF827, DUSP16, GTF2A1, SIRPG, ATIC, NANP, WDR24, MIR3660, IPPK, TXNDC9, UNK, TBC1D23,
AVEN, ZSCAN31, MRPL30, HNRNPH3, ZNF32-AS3, GNGT2, MRPS16, FCHSD2, SNORD43, ATXN7L2, PLEKHG1, LINC00652, LZTFL1, ZNF142, RFTN1, PCMTD1, G6PC3, AP2B1, TMEM179B, MIR550B1, GTF2H2, HILPDA, DHX33, CSTF2T, NETO2,
H3C1, MAPK15, VPS26C, GTF2B, ABRAXAS2, SUN1, MRPL46, CCDC121, H4C16, WASH2P, ZNF121, DEK, XRN2, SLC33A1, CD86, FBXW7, E2F7, YME1L1, TRMT5, MORF4L1, SLC35A4, LOC100268168, MIR3652, H4C4, RPS6KA1,
DNAJC25, ZNF581, NRROS, S100A7A, ENO1-AS1, CASP6, HPS4, S1PR3, HEY1, WHAMM, RANGAP1, C11orf68, PMF1-BGLAP, CENPU, SLAIN1, TLCD1, KL, ZNF548, TATDN3, NFE2L2, KLHL12, PRDM10, EPB41L4A-AS1, SYT1, UGP2,
CTRC, CCDC102B, LRRCC1, CBL, GPALPP1, CD55, RASGRP1, LIME1, IQCF1, TIPARP, LRRC8B, LOC100507346, TMEM130, GID8, LACTB, INTS4, ITGA4, SLC20A1, C15orf61, SAMM50, GRAPL, ESR1, C8orf33, CHRNA1, NOTCH1,
APEX1, INTS12, SNRPB, CCL1, ARHGAP6, SLC25A19, ABCA17P, C17orf75, IL7, TMEM217, BMS1P4, SND1, NSA2, ARIH2, ZFR, ASB2, RPS12, HDAC2, MIR550A3, MIR4485, CCDC90B, CDC42EP1, SLC44A1, LINC00304, SCAMP1,
ALDH18A1, EVC, C1orf162, SNORD25, TTC39B, EMG1, NUDT19, EMC10, H2AC19, CYP27A1, YTHDC2, MIR3651, RAB39B, HOOK2, IFNGR1, MTA3, SF3A3, SPAG5-AS1, OTUD7B, MIR4713, POLR2J4, MEST, CYP4F11, HERC2P3, RAB6A,
ABCB6, OPA3, RHEX, TSSC4, CYP1B1, BIRC6, SNORA78, LIMS3-LOC440895, LRRC41, SLC9A9, YJU2, POLK, FRG1BP, ZC3H15, UBE2Z, BLOC1S5, ELMO2, UNC5C, LOC100133920, SNORD1B, PEX13, POLDIP3, ZNF286A, TIMM50, TMEM221,
POLG, AASDH, SNHG6, ZMAT3, RHBDD3, SNAR-A9, TPTE2P1, ASH1L, GPN3, CTNNB1, CTSZ, H3C14, SLC25A30, FBXO5, LOC100507250, BORCS8, SNORA52, SLFN13, CCL3L1, AQP7P1, PSG4, LOC728743, LRRC4, POMK, NAXD,
NUP35, MIR1184-1, ZNF3, ZNF391, GTF2IP1, CHRAC1, ZC3H13, THOC6, CLIP2, H4C8, RPL7A, RGS5, MIR3529, DNAJB2, SLC3A2, DLGAP2, SLC67A1-AS, ID2, HNRNPA1, SIAH2, BTG1, H4C2, TBC1D1, RBBP9, MZT2B,
ARSL, LOC100506207, ZNF808, NAPSA, GCLC, ALG10B, ALG10, ISY1, APPL1, DUSP5, MRPL3, MYH6, COL4A3, LINC00589, FDXACB1, MPLKIP, NUFIP1, AKAP17A, MIR3190, SCARNA2, EAF2, MIR142, SLC1A3, NBPF9, IPO4,
PLEKHG7, NSMAF, BPTF, MIR138-2, PARL, HAVCR2, AGPAT3, KIF21A, BLOC1S5-TXNDC5, HTR5A, LOC645434, MIRLET7D, MIR4449, SH2D5, IL3RA, SNORD48, SLC7A1, RBKS, AGO3, MRM3, RPL17, RPN2, ATF5, NCR2, ABI3,
SRSF2, CD48, ATP6V0E2, SMCO4, IBTK, FAM66A, MCOLN3, HLX, EBAG9, FABP5P3, REXO2, CCDC102A, CATSPER2P1, GALNT3, LINC02694, HACL1, BMS1P1, RPL24, CD58, PHF23, LOC100505918, OSGEP, FSD2, BUD31, RNF185,
GPAM, MS4A1, LOXL3, PLCG1, SREK1IP1, GTF2H2C_2, PMVK, MIR4453HG, H3C15, PGAP2, RALB, FERRY3, TMEM131, INPP5D, STAG3L2, ZFAND2A, CSRNP1, HSPE1-MOB4, GGNBP2, FEM1B, MON2, CWF19L1, CSKMT, TAF3, CD52,
WHAMMP2, MIR766, ACOT13, FLJ44635, CCDC88C, FZR1, ZNF460, HDHD5-AS1, DDX46, GPR18, MTDH, ARID3B, NEMP2, TXN, GAR1, RIC1, TREX1, RPL29, GYPC, MRPS18C, CCDC74A, MIR550B2, HSPH1, SNORD1A, TMEM154,
SNAR-A8, SLC25A51, SLC35A5, UPP1, SLC30A6, SH3RF2, PCYOX1L, AAK1, WDR44, B2M, ZNHIT1, LGALS9, LINC00324, LOC256880, CCT7, OVCA2, RB1, VWC2, SELENOH, GBA1, SNORD12C, CES1, POU3F3, KCTD9, HNRNPA0,
TYROBP, SPDYE8, LINC00184, NR1D1, TTC4, KIF20B, SELPLG, CHST7, MYRF-AS1, NOL11, ERLIN1, HECTD1, WASH7P, MYO3B, ELP5, KRTCAP2, FBXL15, GSTT1, CCT6B, NUP153, FIGNL1, LOC284648, MIR3661, BACH1, DDX11L2,
PIGN, SPN, LOC100506469, FAM225B, MIR18A, DCP2, SNHG20, ANKMY2, D2HGDH, RNF10, ZFP91-CNTF, AP3M2, BHLHE40, MYNN, ARF1, OR2T3, PIGZ, HIBCH, PLS3, H2BC3, R3HCC1L, ZNF337, DEPTOR, SNORA64, NUDCD2,
RPL7L1, SSBP2, GRAMD1C, CEP19, DTX4, EXD3, PPP2R3B, AP5Z1, LRRK2, TARS1, CIZ1, CCR6, RAP2B, WNK1, MIR550A2, CBFA2T3, SNORA17A, WDR74, SH2B1, MOB3A, RCC1L, ZCCHC4, MAML1, SNAR-A10, TYW1,
CLEC7A, PMAIP1, CITED2, CCL4L1, SCARB1, ATG7, TCEA2, UBQLN1, RGPD6, SPRYD7, SEPTIN9, IQSEC3, ATXN1L, GNAI1, REV3L, NAPSB, PBLD, FLACC1, CTNNAL1, LOC653513, SLC17A9, SGSH, TPTE2P6, ERN1, RPL41,
SYT17, TMED5, LRRC34, RELCH, TENT5A, DENND4B, MIR4420, ELOF1, EPCIP-AS1, NIBAN1, SNAR-A13, MGST3, SLC35H1, TUBB6, ZFP64, DLEU2, TFCP2, ARIH1, OXTR, FAM114A2, BCS1L, RHBDD1, ETV6, ITGB7, TMEM116,
ACSL1, PTGR3, SH2B3, CDON, KLHL5, EDDM3B, C6orf62, RPS17, ZNF233, SNORD77, PDE4A, ZBTB43, FCRL4, IPO11, EVL, KMT2E, ADARB2, TNFRSF13B, CFHR4, CCNT2, MIR3180-1, SIGLEC14, NAB1, MYH9, OXCT2,
ARHGEF28, TMEM203, ECPAS, EARS2, ARHGDIB, NASP, CCDC42, TIGD1, OR4D11, CLIC2, PRCC, CHAMP1, AGK, EPM2AIP1, EZR, MAST2, APOBEC3D, SNORD12B, EEF1A1, PLXNC1, ADD1, IARS1, AGTPBP1, TSLIG3A, MRPS23,
GPR19, SUPT16H, P4HTM, MDC1, EPOP, SEMA4A, RAD23B, MRPS10, GRAP, STT3A, MIR1284, COP1, RRM2B, BCAT1, ANKRD18DP, CORIN, TMEM259, IL7R, RHOG, HERC2P7, ZNF763, OXNAD1, LOC439994, AURKA, HOXA1,
CALM1, MDN1, PRPF31, CDK16, SIGLEC17P, IRF7, GTF2H1, AQR, DRAP1, VLDLR, KSR1, BLK, PACC1, LAMC1, SRSF3, LONP2, KCNJ12, POLR1D, PAM, GPN1, ZC3H11A, SEL1L, PTPN12, LSM14A, SLC10A2,
SLC38A1, AP3S2, NEURL2, NFYB, SNAR-C2, MIR3202-2, MAPK3, DNMT3A, ZNF786, RASA3, SLX1A, TESPA1, ZNG1B, MYL12A, ARL6IP5, NDUFS1, TNFSF4, CYB5R2, ARHGAP17, MIR4727, DDIT3, ZCRB1, ANKRD53, MIR636, MCCC1,
SNORA67, ZNF227, CFAP251, TLN2, TSSK6, PILRB, MIR4710, TMEM43, NCEH1, AP5S1, COX18, SREK1, ATG5, MPHOSPH10, PIGB, SLC26A11, ZNG1C, SLF1, RFFL, SRRM3, CRBN, FAM177A1, CAPN7, TXLNA, RBBP4,
PRKCSH, TAS2R46, AMZ2, SOCS1, THAP6, C3orf38, CYP51A1, MTF2, FAM76B, SARS1, PARG, MICAL1, MAPDA, KLLN, PUDP, LOC149950, NAF1, ZNF543, RPL31, RPS15A, ARHGAP31, SUDS3, TPRKB, RPS14, TRABD2A,
ZNF175, REXO1L2P, MIR4724, CD40, CAPRIN1, PLA2G6, PHIP, RAB30, ZEB1, FAM66E, CCT3, ZNF345, NOTCH2, AKR1B15, ZMYND8, SNORD58A, MAP2K1, H4C15, TPR, ANAPC10, H2BC13, PPP2R3C, MESD, GPHRA, ATP5F1D,
TTF2, TCAF2, SRP68, AAGAB, JAK2, TLR10, SNAR-A5, MIR4736, TMCO6, TRMT1, DPP9, DUX4L4, NUS1, CD274, LOC100507564, RIN1, TSPAN31, POU2AF3, PLAG1, SMG9, ATG12, RBFA, SMG7-AS1, ZNG1A, PPP1R12B,
LARP7, MRPL19, SPG11, SNORA84, CUEDC1, SRSF7, AGER, H2AC14, SNRPD1, INO80, RUMY1, NOL12, RUMY2, ZC3H12D, MIR3178, ZYX, EGFEM1P, TENT4B, ZNF761, ARID1A, POMP, CHSY1, MIR4437, TPD52L2, PAPSS1,
MIR3148, HMSD, CCL17, KEAP1, SEC31A, PPA2, KIAA0825, MCAM, PSMD3, NOL8, SERPINB8, MYL6, SFI1, RUBCNL, TRIM69, ULBP1, H2BC11, ATL1, PIAS1, SNX5, S100A5, TRA2A, ELAVL3, TSC22D1, ISG20,
BCL2, STAG3L3, ACBD5, RPL18A, TES, BCL6, NDUFS7, SLC18B1, NSMCE1, NME1, CLNS1A, SNAR-A6, STK40, MIR4756, KCNMB2, LOC100132356, MRPL44, CTDNEP1, MEIS2, IFRD1, TRIM7, ZNF441, ISY1-RAB43, HTRA2, H2BC8,
AOPEP, DDX47, RAP2A, NPLOC4, VCAM1, SLC67A2, ERV3-1, LATS1, PELO, MIR4493, HPDL, ABHD3, AFF3, RTN4, CDKAL1, LASP1, PMS2P3, MAT2A, TACO1, SPOCD1, CNOT6, SPATA12, FADD, RFXANK, PRDX5,
AP1S3, SMIM15, ANAPC2, WDR36, TRUB2, MARS1, SPMIP3, RPL36, PCYT1A, SF3A1, CCL15, VTRNA1-3, PLGRKT, SNHG7, YIPF2, OSGIN1, ARHGEF2, GLYCTK, LOC153684, MIR4434, STARD4, RLN2, CLIP4, SLC7A5P2, TSG101,
MATCAP2, CHCHD1, USP53, ANKHD1, ZBTB4, MIR4270, PSMD9, R3HCC1, CARD9, PIK3R3, RPA3, NOP14, KPNA5, LYPLAL1, LINC00115, MUC13, IL2RA, IL27, NSD2, WBP1, GPR132, PSG7, AP4M1, ZMYND12, NDUFS5,
CDK6, SF3B5, VPS39, ZC3H4, ESCO1, H1-5, OR2T1, NUDT17, EIF3F, SMC5, DNAJC15, ZKSCAN3, MIR17, HIRIP3, C8orf44, CBLL1, IL17A, MYB, NDOR1, SLC7A4, SNORA9, CDT1, EXOC4, MAP7D1, FKBP5,
MIR3960, TAF1B, DNAJC11, CRLF3, FGF7P3, RPS20, PIGX, KCNA6, LOC220729, TMEM277P, CRX, MAFG-AS1, PFAS, FAM86HP, EPCIP, PRORP, HERC6, RBM8A, DLAT, BNIP1, TIGD2, ILDR2, RPS9, TBKBP1, SNORA71E,
ZEB2, SNAI3, MRPL45, USP15, DAPK1, HINT3, LOC286367, SNORD89, DDX10, MAP3K8, TPI1P2, NR3C1, CHTOP, DNAJC25-GNG10, LAMB4, FAM86FP, KLF12, COPS4, ZCCHC10, GSK3A, TRMT13, ANXA6, CLN3, ATG4C, IL2RB,
REST, IL5, SSRP1, SSNA1, MIR1286, SAT1, RAB13, RABGGTB, AP4E1, NME7, PRND, MIR4801, DQX1, TMEM68, RABGGTA, TSHZ1, H1-9P, FLJ43681, COX7A2, UVRAG, CCDC6, MKLN1, STX1A, NSUN2, USP34,
SCAF8, SECISBP2L, KANSL1L, IER3, ODAD3, ZNF554, MIR128-1, S100A3, SNAR-C4, DISC1, ZNF296, NOL7, ZNRF1, E2F1, GOT2, KNL1, LOC63930, PEX3, MIR7-3HG, LOC644656, RC3H2, MIR19A, POMZP3, MIR206, ILF3,
HNRNPD, ARHGEF35, SHF, DDI2, USP3, KLHL25, STAP1, LOC100289561, DOCK10, TNKS2, RITA1, PAIP2, HES7, UBALD2, CTSS, HEXB, LOC728752, APOBEC3F, LIMD1, PRAMEF15, RNF6, LOC100289511, CDRT15P3, PSMA5, SAA1,
TPK1, LOC100288778, TRIM22, SORL1, MIER2, FAM50B, TBC1D22B, PANX2, RFX3, BOLA2B, MIR4767, NOC4L, PCBD2, EIF3J, MIR4492, NFKB1, JMY, MIR3188, ZNF292, CTSA, ZCCHC8, TIGD6, TOMM40, DAB1, MIR3679,
CDC50A, BIRC2, MRPL9, TMEM260, IGFBP6, ARPC5L, PDP1, MEPCE, NAA60, PDPR, CINP, ARHGAP22, H2BC9, ZNF267, ZSCAN12, PIK3R6, ZC3H6, PHLDA1, SLBP, NAA15, SEPTIN7P2, GLRX, RDH11, CDK11A, CROCCP3,
E2F3, BLVRA, DHRS4-AS1, FCAMR, E2F6, DUSP28, DUX4L5, LOC100133091, FAM216A, ARMH1, NBPF7P, YARS1, RNPC3, ZFYVE16, UXS1, GSTA4, GABARAP, PRMT9, CTNNA1, MIR4522, CFAP298, PIK3R1, MIR4513, SS18, MIR181A2HG,
SRRD, ZNF286B, C9orf72, PALD1, APOBEC3B, TRAPPC12, EI24, UBE2O, RBM27, RAD51C, RPS27, ARHGAP1, MYLK-AS1, DISP1, RIMBP3B, FTCDNL1, PKD1, RPL8, ST7-OT4, HDIP1, CDKN1B, UFSP2, HNRNPA1L2, LOC100133286, ATF3,
EIF3L, SDHAP1, PSG5, CPNE8, CEP95, MTHFR, ANXA2, CLEC2D, S100PBP, GTF2H2B, SNORD28, MIR4453, CARD8-AS1, GABPB1, UBQLN2, MIR3945, PPP6R3, OR13C2, EDN1, PMS1, CYP4F12, ORMDL3, LOC400958, ANKRD11, NAA16,
EDC4, PLAU, LGMN, PSD, TUBA4A, ODAPH, ELK4, ITPRIPL1, ZNF497, UQCC6, SNORD24, CCDC88A, H2BC14, NACC1, PCBP2, MIDN, NOCT, OR4F21, MIR1539, UBE2L6, NUSAP1, SLC16A14, MASTL, HEATR5A, MTMR9,
P2RY14, DDHD1, MIR4799, APOBEC3C, GUSBP15, ILK, CBFB, AHI1-DT, NUDT3, EEF1B2, MAPKAPK3, CLCN1, SH2B2, SPATA2L, TNPO3, STEAP3, UBFD1, SUPT7L, C4orf33, TERF2IP, VPS35L, AFG2B, STK10, MSRB1, WDR83,
KDM5C, CDK12, MIR298, PEX11G, ZNF18, ASAP1, MIR4734, NCOA7, NSMCE2, BCAS4, CYBA, SPIN1, PSMB5, GUSBP9, P2RY8, C17orf107, KNG1, CCNL1, CREB1, MED6, CFAP418, SZT2, EIF4A1, TIA1, TBC1D4,
AP5M1, MITD1, EDN2, UGDH, UBE2R2, S1PR2, TMEM242, ACTR6, SNORA10, AKIRIN2, LINC00239, APOL1, SRSF4, FAM225A, ASPSCR1, TUT1, SCARNA16, H2BC6, IRF2, CASTOR2, ITFG2, MIR4659B, KLHL27, FAM86C2P, KARS1,
DGKH, PROSER1, SMA4, ZFAND3, TMEM191A, NUDT15, NBPF3, SEC24D, GALM, SPMIP4, STIM2, RABGAP1L, ARL8B, ZNF321P, SERF1A, H2BC10, MTOR, RARS1, MIR20A, KIF21B, PIK3R5, IFIT3, INTS5, CSH1, TRIB3,
TRIM8, RNF7, LGALS17A, MROH8, RTEL1-TNFRSF6B, MIR4666A, WBP4, FAS-AS1, N4BP2L1, ABCA3, LOC606724, H4C14, TIMM29, SNORD27, PLEKHA1, MIR4678, RPP14, MIR3675, EIF1AD, LOC100128164, RFC2, ZNF830, TGFBRAP1, RPLP0, POLR2J3,
RAET1L, SERINC5, TINF2, RSPH3, NPM1, SNORD51, TEX14, RPS29, RBP1, YTHDF2, PPIL2, CCT4, DRAM2, SLC4A1AP, ISG15, NDFIP1, PRH1-PRR4, MIR4322, SMIM14, KLHL20, CUL5, PSG8, DCAKD, PLTP, TDP2,
H2BP1, MTRNR2L3, VPS37B, TRIM13, MGAT5, MIR1260B, SNORA22, CCR4, SNORA70, H2AC12, ADAM28, HCG18, IL5RA, LIMS4, SLC60A2, PRADC1, CAVIN3, EIF3G, RMI1, SMARCA2, FCGR2A, ZNF451, ZNF583, NSUN4, HSBP1L1,
PRMT1, NSUN5P1, ETFRF1, RPL3, BIRC3, TNFRSF18, NDUFA12, STRADA, ZFYVE27, GORAB, GRAMD2B, GLIPR1, RBM4, PTEN, PAK1, SCFD1, NIPA2, CCL5, ABCE1, CEP135, OCIAD1, MGP, LONP1, UPK3BL1, TRAF3IP3,
NUDCD1, LOC100132741, CPPED1, VIPR1, ODR4, SLAMF7, WNT2B, ZNF146, SPTLC3, SNHG10, HVCN1, PVRIG, AICDA, PRKAB1, NANOS1, RPL5, CHPF2, ARL14, HSD17B7P2, ESYT1, HECA, GPATCH2L, MIR1245B, KLF10, CCDC163,
TMEM167B, MIR4265, BORCS5, GABPB2, FCGR2C, LINC01547, SEMA3C, GEMIN8, CARHSP1, HYPK, WWTR1, LCN15, TNFRSF1B, ZNF566, AFG3L1P, KCNAB2, NDUFA6, NDUFAF6, MIR1184-2, PDCD1LG2, ZGRF1, SMNDC1, CTRB1, ANKRD20A8P, SIVA1,
NEMF, ETF1, PPP1R14B, ACADVL, NCF1C, VAV3, HIRA, JDP2, BABAM2, RSPH6A, TCEANC, H2AC7, PSMC3IP, CDKN2C, MYCBP2, ADAT1, DOK2, PGS1, COA6, IVNS1ABP, RNF139, MAZ, UBQLN3, FANCD2, CHCHD4,
ELL2, TMEM40, BEND6, SLC20A2, CMAHP, ATP5MC2, FAM199X, CXXC1, TRAPPC6B, TRAPPC13, TOP6BL, TEKT5, ITGAL, MIR21, MIR4462, RPS6KA3, GIN1, TBC1D8, CHD6, CCDC174, ARHGAP11A, KIAA1958, TTI2, IL10RB, CFAP20DC,
SLC15A3, HACD4, NINJ2, EXOC5, OMA1, PAXBP1, MAP3K2, SLC35B1, GPBP1, TOPBP1, LOC648987, HMGN4, WASHC5, NSRP1, SPATA2, EFR3A, QRSL1, PMS2P5, TBL1X, MRPL1, PHF11, IQCB1, LCMT1, SIGLEC5, MIR4519,
ZFAND5, ANTXR1, STUM, CTAGE10P, RPL26L1, LY86, MAN1A1, LAPTM5, CD101, MIR30E, EIF3C, CCR8, GLCCI1, NCOR1, ZNF705A, SLC35E2B, ING2, CARD16, SP140, MX2, ARHGAP11B, RBSN, PDE12, NYX, FIRRM,
LOC100505795, GUSBP4, ALDOA, SNN, ACBD3, GAB2, MTRNR2L1, AQP7P3, MPEG1, LOC647323, AARS1, WBP2, CEP170, TMEM106A, SLC16A6, SUCLG2, TFEB, SLC35E4, LEPROTL1, GNG5, SCAMP4, ARL6IP4, TNFSF14, MIX23, OSBPL7,
STAT6, MLEC, EFCAB11, TSLIG1, REX1BD, NOP14-AS1, PNN, CD38, CYTOR, MAPK8, ACKR3, DNAJC27, FBXL3, MAPK6, PYCR1, PI4K2B, TSGA10, SDSL, RUSF1, CTTNBP2NL, ZBTB46, PDAP1, MEAK7, TRIP4, ATP8A1,
APOO, HRAS, SKIL, PAN3-AS1, PLD4, FXYD2, H2AX, ESF1, SPAG9, MSGN1, USP30, TEFM, VTRNA1-1, PPP1R15B, ZC3HC1, IGHMBP2, PCDH1, LRRC59, RPL37A, H2BC12, SURF1, MIR23A, SCEL, RPL32, NUP37,
ARHGEF1, KAT5, TMEM79, UIMC1, EPHB2, PAXIP1, CRACR2A, LOC100507577, IDO1, H1-2, TMEM62, DIPK2A, NMT1, FBXO22, CENPP, MCUB, INIP, HES3, DUX4, CATSPERD, ACTR2, SNHG3, DHRS13, CD70, PBDC1,
STK38L, TBX6, IL23R, CYRIA, TMT1A, LY9, PTPRCAP, PPIB, CASK, SPHK2, LRIG3, METTL8, ZNF593, RAB38, HPS5, MYLIP, COX17, SPDYE2, LOC100134368, HKDC1, ACAD9, TSC1, PPP4R3A, ADAM8, POC5,
THBS4, MAP4K5, AFTPH, H2AC21, SLC25A45, CBX5, RAC1, HMGA1, ASCC1, CRKL, PCNX2, C10orf88, ZBTB32, LOC554206, PRDM1, RBM39, CHRNA6, ARSG, DTL, PRDX3, ATAD2B, UGGT1, SKIC8, NRXN3, HUS1,
PRAMEF6, MRPL4, KLRD1, RNF138, TLR1, MAK, BZW2, LOC285074, CBY2, TMEM243, ADAT3
